GO term: NuRD complex
Species: Arabidopsis thaliana
Database: Gene Ontology annotations
Description: An approximately 2 MDa multi-subunit complex that exhibits ATP-dependent chromatin remodeling activity in addition to histone deacetylase (HDAC) activity, and has been shown to establish transcriptional repression of a number of target genes in vertebrates, invertebrates and fungi. Amongst its subunits, the NuRD complex contains histone deacetylases, histone binding proteins and Mi-2-like proteins.
Identifier: GO:0016581
Synonyms: NRD complex; nucleosome remodeling and histone deacetylation complex
Parent terms: is a histone deacetylase complex; is a transcription regulator complex; is a CHD-type complex
Aspect: cellular component
Evidence codes: ISS sequence or structural similarity

Genes annotated directly (2):
- MBD3 (methyl-CPG-binding domain 3): part of, ISS
- MBD02 (methyl-CPG-binding domain protein 02): part of, ISS
